Organism: Rattus norvegicus
Source: Gene Ontology annotations
Aspect: molecular function
Evidence codes: IBA biological aspect of ancestor; IEA electronic annotation; ISO sequence orthology; ISS sequence or structural similarity

Genes annotated directly (7):
- ENSRNOG00000063631: enables, IEA; IBA
- LOC120093070 (PHD finger protein 11-like): enables, IBA; IEA; ISO
- LOC120093163 (PHD finger protein 11-like): enables, IBA; IEA; ISO
- Prdm2 (PR/SET domain 2): enables, ISS; ISO
- Setdb1: enables, IBA; ISO
- Setdb2: enables, IBA; IEA; ISO
- Suv39h1: enables, IEA; IBA; ISO

Genes annotated directly: enables, ISO (4):
- Ehmt2
- Mecom (MDS1 and EVI1 complex locus)
- Setd5 (SET domain containing 5)
- Ash1l

Genes annotated directly: enables, IEA; ISO (4):
- Ehmt1
- Prdm16 (PR/SET domain 16)
- Prdm8 (PR/SET domain 8)
- Suv39h2

Further genes annotated to more specific terms (1):
- Prdm9 (PR/SET domain 9)

GO term: histone H3K9 methyltransferase activity
Catalysis of the reaction: S-adenosyl-L-methionine + histone H3 L-lysine (position 9) = S-adenosyl-L-homocysteine + histone H3 N6-methyl-L-lysine (position 9). This reaction is the addition of up to three methyl groups to the lysine residue at position 9 of the histone H3 protein.
Identifier: GO:0046974
Synonyms: histone H3K9 methylase activity; histone lysine N-methyltransferase activity (H3-K9 specific); histone methylase activity (H3-K9 specific); histone methyltransferase activity (H3-K9 specific); histone-H3K9 methyltransferase activity
Parent terms: is a protein-lysine N-methyltransferase activity; is a histone H3 methyltransferase activity
Child terms with annotated genes: histone H3K9 dimethyltransferase activity (2); histone H3K9me2 methyltransferase activity (8); histone H3K9 monomethyltransferase activity (7); histone H3K9 trimethyltransferase activity (5)
